DNA topoisomerase binding
Escherichia coli K-12, Gene Ontology annotations

Binding to a DNA topoisomerase.

Identifier: GO:0044547
Parent terms: is a enzyme binding
Aspect: molecular function
Evidence codes: IDA direct assay

Genes annotated directly (1):
- topAI (toxin of the TopAI-YjhQ toxin-antitoxin system, TopA inhibitor): enables, IDA PMID:26553797
